Organism: Rattus norvegicus
Source: Rat Genome Database disease ontology annotations
Evidence codes: ISO sequence orthology

Genes annotated directly (1):
- Gria2 (glutamate ionotropic receptor AMPA type subunit 2): ISO from OMIM; ISO from ClinVar PMID:25741868

Disease: NEURODEVELOPMENTAL DISORDER WITH LANGUAGE IMPAIRMENT AND BEHAVIORAL ABNORMALITIES
A disease characterized by impaired intellectual development or developmental delay, behavioral abnormalities including autistic features, and language impairment.
Identifier: DOID:9005015
Synonyms: GRIA2-RELATED DISORDER; NEDLIB
Parent terms: is a Neurodevelopmental Disorders; is a Language Development Disorders
